Organism: Danio rerio
Source: FishEnrichr library GO Biological Process GeneRIF Predicted zscore
Set type: genes predicted for the term from their co-expression with genes already linked to it

Genes (76):
ajuba, amotl2a, apela, aqp1a.1, arf1, arf5, aurka, aurkb, ccnd1, cd2ap, cdk1, cdk2, cdk9, cdkn1ca, cemip2, cenpw, cfl1l, ddx39ab, dhfr, dkc1, dlc, dld, dvl2, ehd1b, eif4ebp3l,
elavl1a, esco2, etsrp, etv4, ezh2, fbl, flt4, frem1b, gar1, gfer, hdac1, hells, hey2, hoxb8a, hoxd4a, id1, jam2a, ncaph, neurog1, pak2a, panx1a, pard6gb, pcna, plod1a, plrg1,
polr1c, prim1, rac1a, rer1, ryk, sae1, sec13, selenoh, slc43a1a, smad5, smo, smyd5, snu13b, sox18, sox19a, sox3, ssrp1a, tmem88a, tor1, tp53, ttk, ube2ia, ube2ib, wls, yap1,
ybx1

Gene set: negative regulation of DNA recombination (GO:0045910)
